Organism: Homo sapiens
Source: Harmonizome dataset DISEASES Text-mining Gene-Disease Association Evidence Scores 2025
Set type: disease
Association: gene-disease associations from automated text-mining of biomedical literature
Measurement: association by text-mining

Genes (50):
TMEM181, CD4, HSPD1, DLAT, CCL27, CCR10, CCR5, ACKR2, ACKR4, VTN, CAMP, CXCL8, CLYBL, CD209, SYNGR2, CD8A, PRDX6, FN1, DTL, SGMS1, CD207, IFNG, LTF, PI3, DEFB123,
IL10, EID2, HSPE1, RPL31, IL6, CSK, IL1B, CCR8, TNF, SERPINB6, ANKRD34B, CXCR4, SYNJ2, IL1A, CCR6, CCRL2, PRAG1, SERPINH1, POLA1, ITIH4, RPAP1, FAHD1, RELL2, CD83, CD248

Set: Chancroid
A primary bacterial infectious disease that is a sexually transmitted infection located_in skin of the genitals, has_material_basis_in Haemophilus ducreyi, which is transmitted_by sexual contact. The infection has_symptom painful and soft ulcers. (Human Disease Ontology, DOID_13778)
